# KDM2A (lysine demethylase 2A)

Organism: Homo sapiens
Source: ChEA3 tissue library, fibroblast
Content: genes co-expressed with the factor in samples of this tissue

Co-expressed genes (300):
CDC42BPB, ACIN1, SEC16A, SUPT6H, ABL1, ATP2A2, SYMPK, DLST, ARHGEF11, KMT2D, TRRAP, POLR2A, PRRC2A, CIC, KMT2B, ATXN7L3, UPF1, GPR107, SRCAP, NFE2L1, NUMA1, SRRM2, KIRREL1, ZZEF1, BCL9L,
CLSTN1, ATXN2L, RAPGEF1, MINK1, SMCR8, MLLT6, EIF4G1, RPTOR, SBNO2, INPPL1, ARHGAP35, TNRC18, CNOT12, MLLT1, ATN1, MAST2, MGRN1, TNPO2, BLTP2, ANKRD52, ATRN, WDR82, MAPKAPK2, YAP1, SF1,
CEP170B, PPP1R9B, GANAB, WNK1, EXOC7, HNRNPUL2-BSCL2, MYO9B, ZSWIM8, CPSF7, WDTC1, PRPF8, RAB11FIP3, NCOR2, C15orf62, HUWE1, SKI, PRKACA, DVL3, PRR12, MPRIP, ZC3H7B, LLGL1, DLG4, ZBTB7B, ATXN1L,
UBTF, APP, PCNX3, MEGF8, PLXNA1, GCN1, ZNF592, ERF, NDST1, ZMIZ2, EP300, PPP6R1, POLR1A, RGP1, INTS1, BAG6, GRK2, UBR4, ARHGEF2, AP2A2, MECP2, HTT, PBX2, XPO6, NOTCH2,
AP2A1, SMG5, MAP4, PEX5, MAML1, DNM2, ATG2A, SELENON, PLCG1, SRC, HIRA, ARHGAP23, RAI1, SNRNP200, MTA1, NPLOC4, ZNF512B, HDAC7, GNAS, MED12, U2AF2, PACS1, GNB1, UBN1, PI4KA,
TAOK2, CNOT3, CTDSP2, GBF1, FBRS, BRD1, PIP5K1A, LAMP1, CHD3, LASP1, PLEKHM2, GLYR1, PRKCSH, LRP1, HERC2, CCAR2, RRBP1, SCAF1, NPIPA1, CMTR1, CRAMP1, SIK3, PKD1, SLC41A1, TLN1,
GSK3A, ZFAND3, BRPF3, FLNA, CSNK1D, PPP1R12C, ANAPC2, VAV2, CREBBP, PPP1R18, WIZ, PIEZO1, CLUH, KDM4B, HSPG2, ASXL1, MICAL3, SUPT5H, MYH9, FOSL2, ACTN4, CIZ1, GTPBP2, AC138969.4, HNRNPUL1,
NACC1, DAB2IP, DAG1, LENG8, SPTAN1, RP11-1212A22.1, PLXNB2, LAMB2, NLGN2, IGF2R, EVC, PATL1, ADAR, BAHD1, MEF2D, DGKZ, CARM1, CTIF, FKBP10, TBC1D9B, SMURF1, TMEM259, ABCA2, ARHGEF17, RP11-958N24.1,
NEURL4, FAM168B, TEAD1, STRN4, PKD1P1, MRC2, PHF13, UBE2Z, ZNF664, NR2C2, RAD23B, PLCB3, BAHCC1, SAMD4B, SENP3, MTCL2, SCRIB, DNAJB2, ULK1, LAMC1, ABR, PLXND1, EHBP1L1, ADD1, ADCY6,
ZNF865, MARK2, AFF4, TFE3, PRRC2B, UBP1, ADCY3, UBE3C, REXO1, DENND5A, MAP7D1, SND1, PTK7, CDK12, UGGT1, CHD4, EEF2, TRAF7, ZDHHC5, ARHGEF25, KHNYN, GSE1, ARHGAP21, CNTNAP1, TRAPPC10,
BCL2L2, MSL1, SYNGAP1, RERE, FOXK2, SLC35E2B, MADD, MARF1, MRTFA, RAB11FIP5, PCBP2, GSK3B, RAB35, CMIP, CAPN15, SYDE1, STAT5B, ZNF282, SPECC1L, ATP1A1, DHX38, PABPC4, PHRF1, MYO1C, TGOLN2,
ATF6B, CLPTM1, POM121C, HDGF, ZNF646, AKT1, TMEM94, FOXO4, TTC7A, CASC3, AP3D1, IQSEC1, JADE2, PPP3R1, MYO18A, FAM168A, TYK2, GNA12, CICP14, DGCR2, MTOR, GGA3, NCKAP5L, ILRUN, TCF20
